Compound: WAY-639284
Species: Homo sapiens
Database: Probes & Drugs

Targets (5):
- ALDH1A1 (aldehyde dehydrogenase 1 family member A1): biochemical pActivity 5.4
- HTT (huntingtin): biochemical pActivity 4.95
- KDM4E (lysine demethylase 4E): biochemical pActivity 4.55
- RORC (RAR related orphan receptor C): biochemical pActivity 4.95
- TGR: biochemical pActivity 4.3
